Gene list: KLE
Species: Homo sapiens
Database: Enrichr library DepMap WG CRISPR Screens Broad CellLines 2019
Set type: genes whose CRISPR knockout reduces the fitness of a cancer cell line
Resource: https://depmap.org/

Genes (382):
ABCG1, ABT1, ACD, ACHE, ACOT12, ACTR3, ADAM11, ADAR, ADPRS, AGO1, AKT2, AMBRA1, ANKRD11, ANKS6, APC, API5, APLP1, APOE, ARHGAP23, ARHGEF7, ARID2, ARMC5, ARMC6, ASCL5, ASF1A,
ASPM, ASS1, ATIC, ATP1B3, ATP23, ATP5MG, ATP5MK, ATP5PB, ATP5PO, ATXN7L3, BEND3, BET1, BHLHE41, BOLA2, BRD2, BRI3, BTAF1, C16orf86, C19orf47, CA7, CAPNS1, CATSPERG, CBFB, CBLN1, CCDC106,
CCDC6, CCDC78, CCNE1, CCNP, CDK12, CDK5RAP3, CEBPA, CEP152, CEP55, CEP68, CFAP144, CFAP97D1, CHCHD5, CHLSN, CHST8, CHTOP, CLK2, CNEP1R1, CNP, COA5, COA6, COG6, COIL, COMMD8, COQ7,
COX18, COX19, COX6B1, CSDE1, CTBP2, CTDNEP1, CTU1, CXCL3, CYB5R4, DDN, DDX19B, DDX28, DDX39B, DERL2, DFFB, DGKE, DMKN, DNAJB12, DNAJB6, DNMT1, DPF2, DPPA2, DPY30, DTX2, EBI3,
ECT2L, EFHC1, EID2, EID2B, ELF2, ELOVL1, ELP4, EMC2, EMC6, ENY2, EXT1, EXT2, FAAP24, FAM117A, FAM219A, FAM229A, FBN3, FBXO42, FDX2, FFAR1, FFAR2, FLII, FRG1, FSCN2, FXYD1,
GANAB, GGN, GLIS3, GLRX3, GNG3, GOLGA6L6, GOLGA8R, GPAT2, GPR137C, GPR179, GPX8, GTF2H2, GTF3C3, GTSE1, H1-4, H1-8, H2AC18, H2AC7, H2BC15, H2BC3, H3-5, H6PD, HCN2, HCRTR1, HEATR3,
HEXIM1, HNRNPUL2, IGFLR1, INO80B, INS, INTS12, IQCC, IRS2, ISOC1, JUND, KAT7, KCNA10, KCTD10, KIF22, KMT2A, KMT2B, KMT2D, KRT17, KRT19, KRTAP4-7, KRTAP5-9, KRTDAP, LEMD3, LENG1, LGALS14,
LIN37, LIN54, LMTK2, LPAR2, LPCAT3, LRRC10B, LRWD1, LSM14A, LTB4R2, LUC7L2, LYRM2, MAG, MAP2K7, MAPKAP1, MATK, MCRS1, MEAF6, MED27, MED31, MEN1, MINDY2, MOK, MPP3, MRPL46, MRPL51,
MRPL58, MRPS18C, MRPS28, MSRB1, MT2A, MTRNR2L1, MXRA7, MYRF, MZF1, NACC1, NAIP, NDUFB2, NDUFS1, NDUFS3, NDUFS8, NEMF, NFKBID, NGDN, NME5, NOA1, NOCT, NOTO, NPM3, NRBF2, NSRP1,
NSUN4, NT5C, NT5C3B, NUDT19, NUFIP1, NUP58, OGA, OGFR, OPA1, OR1E2, OR2A1, OR3A3, OR4N2, PA2G4, PABIR1, PAGR1, PARD3, PARD6B, PAX8, PDCL, PDS5A, PEF1, PEX1, PFAS, PGPEP1,
PLAGL2, PLEKHN1, PNISR, POFUT4, POLE3, POLR1G, PPP4R3A, PPP6R3, PRAM1, PRODH2, PRP4K, PRPF39, PRX, PTMA, PUM1, PXN, RAB4A, RAC3, RAD1, RASL10A, RBM15, RBM33, RBM4, RBM5, RBX1,
RCVRN, RDM1, RELA, RFFL, RGS9BP, RIF1, RMND5A, RNF103, RNF181, RNH1, RPE65, RPIA, RPL35A, RPS10, RPUSD3, RPUSD4, RYR1, SAP130, SBSN, SDHAF1, SGCE, SLC1A5, SLC25A28, SLC35G6, SMAD6,
SMAGP, SMARCA4, SMARCC1, SMG8, SMUG1, SMURF2, SNRPA, SNRPB2, SOCS3, SOX10, SP2, SPAG5, SPDYE1, SPTBN4, SPTSSA, ST20, SUDS3, SYT15, SYT5, SYVN1, TEAD4, TEFM, TEKT2, TIMM50, TIMM8B,
TIPRL, TM7SF2, TM9SF2, TMED10, TMEM127, TMEM147, TMEM167A, TMEM200B, TMEM41B, TRAF6, TRIM49C, TRMT10C, TRMT61B, TRNAU1AP, TRNP1, TROAP, TSC22D2, TSLIG3C, TTF1, TULP1, TUSC2, TVP23C, TWF1, UBE2G2, UBE2S,
UCHL5, UCN, UPF3A, UQCC2, UQCC3, UTP6, UXS1, VAC14, VPS37C, WASHC5, WBP1L, WDR54, WDR62, WDR87, WDR88, WT1, XYLT2, YTHDF2, ZBTB45, ZC3H13, ZC3H4, ZFP36, ZFP36L2, ZFP57, ZFR,
ZKSCAN5, ZNF335, ZNF569, ZNF577, ZNF668, ZNF728, ZNF780B
